# Porphyria, Erythropoietic

Organism: Homo sapiens
Source: Enrichr library DisGeNET
Set type: genes associated with a disease
Resource: https://www.disgenet.org

Genes (9):
AFP ALAS2 CD34 FECH FUT1 GATA1 HMBS RN7SL263P UROS
